Organism: Homo sapiens
Source: Gene Ontology annotations
Aspect: molecular function
Evidence codes: IBA biological aspect of ancestor; IDA direct assay; IEA electronic annotation; ISS sequence or structural similarity; TAS traceable author statement

Genes annotated directly (7):
- CYP4F2 (cytochrome P450 family 4 subfamily F member 2): enables, IDA PMID:20861217; IDA (has input 20-HETE) PMID:9618440
- CYP2J2 (cytochrome P450 family 2 subfamily J member 2): enables, IDA PMID:11901223; IDA PMID:8631948; TAS
- CYP4F12 (cytochrome P450 family 4 subfamily F member 12): enables, ISS
- CYP4A11 (cytochrome P450 family 4 subfamily A member 11): enables, IDA PMID:9618440
- CYP2C9 (cytochrome P450 family 2 subfamily C member 9): enables, IDA PMID:7574697
- CYP2C8 (cytochrome P450 family 2 subfamily C member 8): enables, IDA PMID:7574697
- CYP2C18 (cytochrome P450 family 2 subfamily C member 18): enables, IEA

Genes annotated directly: enables, IBA (7):
CYP2A13, CYP2A6, CYP2A7, CYP2B6, CYP2E1, CYP2F1, CYP2S1

Further genes annotated to more specific terms (7):
CYP1A1, CYP1A2, CYP1B1, CYP2C19, CYP2D6, CYP3A4, CYP4Z1

GO term: arachidonate epoxygenase activity
Catalysis of an NADPH- and oxygen-dependent reaction that converts arachidonic acid to a cis-epoxyeicosatrienoic acid.
Identifier: GO:0008392
Synonyms: arachidonic acid epoxygenase activity
Parent terms: is a arachidonate monooxygenase activity
Child terms with annotated genes: arachidonate 14,15-epoxygenase activity (10); arachidonate 11,12-epoxygenase activity (7); arachidonate 5,6-epoxygenase activity (1); arachidonate 8,9-epoxygenase activity (6)
